Organism: Xenopus tropicalis
Source: Gene Ontology annotations
Aspect: biological process
Evidence codes: IBA biological aspect of ancestor; IEA electronic annotation

Genes annotated directly (1):
- pdxk (pyridoxal kina): acts upstream of or within, IEA | involved in, IBA

GO term: pyridoxal 5'-phosphate salvage
Any process that generates pyridoxal 5'-phosphate, the active form of vitamin B6, from derivatives of it without de novo synthesis.
Identifier: GO:0009443
Synonyms: pyridoxal 5' phosphate salvage
Parent terms: is a pyridoxal 5'-phosphate biosynthetic process; is a metabolic compound salvage
